Gene list: H3K36me3 Brain Germinal Matrix
Species: Homo sapiens
Database: Enrichr library Epigenomics Roadmap HM ChIP-seq
Set type: genes marked by a histone modification in a cell type, from ChIP-seq
Resource: http://www.roadmapepigenomics.org/

Genes (79):
- ASPRV1 (aspartic peptidase retroviral like 1)
- SLC26A1 (solute carrier family 26 member 1)
- MIR107 (microRNA 107)
- NOLC1 (nucleolar and coiled-body phosphoprotein 1)
- JMJD8 (jumonji domain containing 8)
- KCNJ18 (potassium inwardly rectifying channel subfamily J member 18)
- PRH1 (proline rich protein HaeIII subfamily 1)
- MIR24-1 (microRNA 24-1)
- DNASE1L2 (deoxyribonuclease 1 like 2)
- IGSF6 (immunoglobulin superfamily member 6)
- MIR497 (microRNA 497)
- ZMAT2 (zinc finger matrin-type 2)
- PIK3C2A (phosphatidylinositol-4-phosphate 3-kinase catalytic subunit type 2 alpha)
- PRB3 (proline rich protein BstNI subfamily 3)
- AGER (advanced glycosylation end-product specific receptor)
- CCDC17 (coiled-coil domain containing 17)
- LAG3 (lymphocyte activating 3)
- RAB25 (RAB25, member RAS oncogene family)
- GABPB2 (GA binding protein transcription factor subunit beta 2)
- PCDHA8 (protocadherin alpha 8)
- ZNF653 (zinc finger protein 653)
- MIR137 (microRNA 137)
- PRH2 (proline rich protein HaeIII subfamily 2)
- POU5F2 (POU domain class 5, transcription factor 2)
- PRB4 (proline rich protein BstNI subfamily 4)
- MIR103A1 (microRNA 103a-1)
- CDRT4 (CMT1A duplicated region transcript 4)
- DYRK1B (dual specificity tyrosine phosphorylation regulated kinase 1B)
- KCNJ12 (potassium inwardly rectifying channel subfamily J member 12)
- MIRLET7D (microRNA let-7d)
- PLAC8L1 (PLAC8 like 1)
- POLN (DNA polymerase nu)
- MIR195 (microRNA 195)
- MYO1G (myosin IG)
- GNB3 (G protein subunit beta 3)
- FSCN3 (fascin actin-bundling protein 3)
- SERPIND1 (serpin family D member 1)
- MIR127 (microRNA 127)
- PCDHA6 (protocadherin alpha 6)
- MRPL28 (mitochondrial ribosomal protein L28)
- CAMK1 (calcium/calmodulin dependent protein kinase I)
- TEX21P (testis expressed 21, pseudogene)
- NDUFS3 (NADH:ubiquinone oxidoreductase core subunit S3)
- MIR135A1 (microRNA 135a-1)
- PRB1 (proline rich protein BstNI subfamily 1)
- PCDHGB1 (protocadherin gamma subfamily B, 1)
- SLC27A5 (solute carrier family 27 member 5)
- P2RY12 (purinergic receptor P2Y12)
- MIR296 (microRNA 296)
- LZTS1 (leucine zipper tumor suppressor 1)
- POLR2C (RNA polymerase II subunit C)
- DNAJB7 (DnaJ heat shock protein family (Hsp40) member B7)
- ABHD16B (abhydrolase domain containing 16B)
- KBTBD4 (kelch repeat and BTB domain containing 4)
- NANOS3 (nanos C2HC-type zinc finger 3)
- YY2 (YY2 transcription factor)
- PRB2 (proline rich protein BstNI subfamily 2)
- MGAT5 (alpha-1,6-mannosylglycoprotein 6-beta-N-acetylglucosaminyltransferase)
- PAQR6 (progestin and adipoQ receptor family member 6)
- SIPA1L2 (signal induced proliferation associated 1 like 2)
- DNAJB14 (DnaJ heat shock protein family (Hsp40) member B14)
- ACRV1 (acrosomal vesicle protein 1)
- ITGA2B (integrin subunit alpha 2b)
- DQX1 (DEAQ-box RNA dependent ATPase 1)
- MIR671 (microRNA 671)
- DLX1 (distal-less homeobox 1)
- SNORD34 (small nucleolar RNA, C/D box 34)
- KCNJ14 (potassium inwardly rectifying channel subfamily J member 14)
- SLC28A2 (solute carrier family 28 member 2)
- SNORD33 (small nucleolar RNA, C/D box 33)
- TP53TG5 (TP53 target 5)
- TSTD1 (thiosulfate sulfurtransferase like domain containing 1)
- KDM6B (lysine demethylase 6B)
- FOXO3 (forkhead box O3)
- MIR298 (microRNA 298)
- PCDHGC5 (protocadherin gamma subfamily C, 5)
- PCDHGB8P (protocadherin gamma subfamily B, 8 pseudogene)
- TIPE2 (TNF alpha induced protein 8 like 2)
- MIR3064 (microRNA 3064)
